Organism: Rattus norvegicus
Source: Gene Ontology annotations
Aspect: biological process
Evidence codes: ISO sequence orthology

Genes annotated directly (1):
- Pdgfrb (platelet derived growth factor receptor beta): acts upstream of or within, ISO

GO term: response to ceramide
Any process that results in a change in state or activity of a cell or an organism (in terms of movement, secretion, enzyme production, gene expression, etc.) as a result of a ceramide stimulus.
Identifier: GO:0106096
Parent terms: is a response to lipid
